Organism: Candida parapsilosis CDC317
Source: Gene Ontology annotations
Aspect: cellular component
Evidence codes: IEA electronic annotation

Genes annotated directly (1):
- GPA2 (guanine nucleotide-binding protein subunit alpha): part of, IEA

GO term: heterotrimeric G-protein complex
Any of a family of heterotrimeric GTP-binding and hydrolyzing proteins; they belong to a superfamily of GTPases that includes monomeric proteins such as EF-Tu and RAS. Heterotrimeric G-proteins consist of three subunits; the alpha subunit contains the guanine nucleotide binding site and possesses GTPase activity; the beta and gamma subunits are tightly associated and function as a beta-gamma heterodimer; extrinsic plasma membrane proteins (cytoplasmic face) that function as a complex to transduce signals from G protein-coupled receptors to an effector protein.
Identifier: GO:0005834
Parent terms: is a plasma membrane protein complex; is a GTPase complex; part of extrinsic component of cytoplasmic side of plasma membrane
